Organism: Arabidopsis thaliana
Source: Gene Ontology annotations
Aspect: biological process
Evidence codes: IDA direct assay; IMP mutant phenotype

Genes annotated directly (4):
- ERMO2 (Sec23/Sec24 protein transport family protein): acts upstream of or within, IDA PMID:25878114
- OBE1 (potyvirus VPg interacting protein (DUF1423)): involved in, IMP PMID:14963126
- OBE2 (potyvirus VPg interacting protein (DUF1423)): involved in, IMP PMID:14963126
- SYTA (synaptotagmin A): acts upstream of or within, IMP PMID:20133785

GO term: transport of virus in host, cell to cell
The transport of a virus between adjacent cells in a multicellular organism.
Identifier: GO:0046740
Synonyms: cell to cell spread of virus within host; intercellular virus transport; spread of virus within host, cell to cell; viral spread within host, cell to cell
Parent terms: is a transport of virus in multicellular host
